B cell activation
Canis lupus familiaris, Gene Ontology annotations

The change in morphology and behavior of a mature or immature B cell resulting from exposure to a mitogen, cytokine, chemokine, cellular ligand, or an antigen for which it is specific.

Identifier: GO:0042113
Synonyms: B lymphocyte activation; B-cell activation; B-lymphocyte activation
Parent terms: is a lymphocyte activation
Child terms with annotated genes: B cell activation involved in immune response (26); B cell differentiation (35); B cell proliferation (11)
Aspect: biological process
Evidence codes: IBA biological aspect of ancestor; IEA electronic annotation

Genes annotated directly (4):
- CD22 (CD22 molecule): involved in, IBA; IEA
- CD40 (CD40 molecule): involved in, IEA; IBA
- MALT1 (MALT1 paracaspase): involved in, IBA; IEA
- RASGRP1 (RAS guanyl releasing protein 1): involved in, IBA; IEA

Genes annotated directly: involved in, IEA (11):
BANK1, BTK, C3, CD79A, CXCR5, EPHB2, LAT2, LAX1, PIK3CD, PLCG2, PRKCB

Further genes annotated to more specific terms (52):
- ADGRG3 (adhesion G protein-coupled receptor G3)
- ATM (ATM serine/threonine kinase)
- ATP11C (ATPase phospholipid transporting 11C)
- BATF (basic leucine zipper ATF-like transcription factor)
- C17orf99
- CD180 (CD180 molecule)
- CD19 (CD19 molecule)
- CD40LG (CD40 ligand)
- CD70 (CD70 molecule)
- CD79B (CD79b molecule)
- CEBPG (CCAAT enhancer binding protein gamma)
- CTPS1 (CTP synthase 1)
- DOCK10 (dedicator of cytokinesis 10)
- DOCK11 (dedicator of cytokinesis 11)
- EXOSC6 (exosome component 6)
- FLT3 (fms related receptor tyrosine kinase 3)
- FLT3LG (fms related receptor tyrosine kinase 3 ligand)
- FNIP1 (folliculin interacting protein 1)
- GAPT (GRB2 binding adaptor protein, transmembrane)
- GPR183 (G protein-coupled receptor 183)
- GPS2 (G protein pathway suppressor 2)
- IFNA5 (interferon, alpha 5)
- IKZF3 (IKAROS family zinc finger 3)
- IL21 (interleukin 21)
- IRF2BP2 (interferon regulatory factor 2 binding protein 2)
- KIT (KIT proto-oncogene, receptor tyrosine kinase)
- LFNG (LFNG O-fucosylpeptide 3-beta-N-acetylglucosaminyltransferase)
- LOC100683045 (interferon alpha-1/2)
- LOC100683567 (interferon alpha-1/2-like)
- LOC100686162 (interferon alpha-2-like)
- LOC119876809 (interferon alpha-1/2)
- LOC611406 (interferon alpha-1/2-like)
- LRRC8A (leucine rich repeat containing 8 VRAC subunit A)
- NFKBIZ (NFKB inhibitor zeta)
- NOTCH2 (notch receptor 2)
- O97945
- P81255
- PTK2B (protein tyrosine kinase 2 beta)
- PTPRC (protein tyrosine phosphatase receptor type C)
- RAG1 (recombination activating 1)
- RAG2 (recombination activating 2)
- SANBR (SANT and BTB domain regulator of CSR)
- SLC39A7 (solute carrier family 39 member 7)
- SMC2 (structural maintenance of chromosomes 2)
- SPI1 (Spi-1 proto-oncogene)
- ST3GAL1 (ST3 beta-galactoside alpha-2,3-sialyltransferase 1)
- TOP2B (DNA topoisomerase II beta)
- TPD52 (tumor protein D52)
- TRAF3IP2 (TRAF3 interacting protein 2)
- VAV1 (vav guanine nucleotide exchange factor 1)
- YY1 (YY1 transcription factor)
- ZBTB7A (zinc finger and BTB domain containing 7A)
